Monkeypox virus: curated Gene Ontology annotations
Source: UniProt-GOA
Evidence codes: ISS sequence or structural similarity

extracellular region (cellular component, GO:0005576)
- OPG193 (Soluble interferon gamma receptor OPG193): located in, ISS
- OPG002 (Soluble TNF receptor II): located in, ISS
- OPG022 (Interleukin-18-binding protein): located in, ISS
- OPG170 (Protein OPG170): located in, ISS
- OPG201 (Interleukin-1-binding protein): located in, ISS
- OPG204 (Soluble interferon alpha/beta receptor OPG204): located in, ISS
- OPG001 (Chemokine-binding protein): located in, ISS
- OPG038 (Early protein OPG038): located in, ISS

host cell Golgi apparatus (cellular component, GO:0044177)
- OPG162 (Protein OPG162): located in, ISS

host cell cytoplasm (cellular component, GO:0030430)
- OPG091 (Protein OPG091): located in, ISS
- OPG070 (Protein OPG070): located in, ISS
- OPG066 (DNA-directed RNA polymerase 30 kDa polypeptide): located in, ISS
- OPG146 (Protein OPG146): located in, ISS
- OPG096 (Protein OPG096): located in, ISS
- OPG097 (Protein OPG097): located in, ISS
- OPG175 (Cu-Zn superoxide dismutase-like protein OPG175): located in, ISS
- OPG100 (Virion assembly protein OPG100): located in, ISS
- OPG021 (Host range factor p28): located in, ISS
- OPG037 (Inhibitor of Apoptosis OPG037): located in, ISS
- OPG045 (Apoptosis regulator OPG045): located in, ISS
- OPG088 (Glutaredoxin-2): located in, ISS
- OPG187 (B1 kinase): located in, ISS
- OPG031 (protein OPG031): located in, ISS
- OPG132 (Virion morphogenesis protein OPG132): located in, ISS
- OPG044 (Protein K7): located in, ISS
- OPG117 (Uncoating factor OPG117): located in, ISS
- OPG199 (Serine proteinase inhibitor 2): located in, ISS
- OPG112 (Late protein OPG112): located in, ISS
- OPG072 (Probable FAD-linked sulfhydryl oxidase OPG072): located in, ISS
- OPG098 (Core protein VP8): located in, ISS
- OPG208 (Serine proteinase inhibitor 1): located in, ISS
- OPG173 (Protein OPG173): located in, ISS
- OPG069 (Protein OPG069): located in, ISS
- OPG180 (DNA ligase): located in, ISS
- OPG142 (Core protein OPG142): located in, ISS
- OPG137 (Protein OPG137): located in, ISS
- OPG039 (Interferon antagonist OPG039): located in, ISS
- OPG110 (Late transcription elongation factor OPG110): located in, ISS
- OPG106 (Dual specificity protein phosphatase OPG106): located in, ISS
- OPG079 (Protein OPG079): located in, ISS
- OPG068 (Protein OPG068): located in, ISS
- OPG135 (Virion membrane protein OPG135): located in, ISS
- OPG067 (Protein OPG067): located in, ISS

host cell endoplasmic reticulum (cellular component, GO:0044165)
- OPG192 (Protein OPG192): located in, ISS
- OPG054 (Serine/threonine-protein kinase 2): located in, ISS
- OPG038: located in, ISS

host cell endoplasmic reticulum membrane (cellular component, GO:0044167)
- OPG070: located in, ISS
- OPG096: located in, ISS
- OPG057 (Envelope phospholipase OPG057): located in, ISS
- OPG107 (MPXVgp092): located in, ISS

host cell endoplasmic reticulum-Golgi intermediate compartment (cellular component, GO:0044172)
- OPG054: located in, ISS

host cell endoplasmic reticulum-Golgi intermediate compartment membrane (cellular component, GO:0044173)
- OPG130 (39kDa core protein OPG130): located in, ISS

host cell endosome (cellular component, GO:0044174)
- OPG163 (Protein OPG163): located in, ISS
- OPG056 (Protein OPG056): located in, ISS

host cell membrane (cellular component, GO:0033644)
- OPG185 (Protein OPG185): located in, ISS
- OPG161 (Protein OPG161): located in, ISS
- OPG166 (Protein OPG166): located in, ISS
- OPG112: located in, ISS
- OPG172 (Protein OPG172): located in, ISS
- OPG019 (Pro-Viral epidermal growth factor): located in, ISS
- OPG059 (Protein OPG059): located in, ISS

host cell mitochondrial outer membrane (cellular component, GO:0044193)
- OPG045: located in, ISS

host cell mitochondrion (cellular component, GO:0033650)
- OPG122 (mRNA-decapping protein OPG122): located in, ISS

host cell nucleus (cellular component, GO:0042025)
- OPG036 (Protein OPG036): located in, ISS
- OPG146: located in, ISS
- OPG031: located in, ISS
- OPG039: located in, ISS
- OPG198 (Pseudokinase OPG198): located in, ISS

host cell plasma membrane (cellular component, GO:0020002)
- OPG049 (Protein OPG049): located in, ISS
- OPG040 (Superinfection exclusion protein): located in, ISS
- OPG164 (Protein OPG164): located in, ISS

host cell surface (cellular component, GO:0044228)
- OPG172: located in, ISS

membrane (cellular component, GO:0016020)
- OPG125 (Scaffold protein OPG125): located in, ISS

virion membrane (cellular component, GO:0055036)
- OPG096: located in, ISS
- OPG185: located in, ISS
- OPG162: located in, ISS
- OPG155 (Envelope protein OPG155): located in, ISS
- OPG057: located in, ISS
- OPG040: located in, ISS
- OPG161: located in, ISS
- OPG190 (Protein OPG190): located in, ISS
- OPG143 (Virion membrane protein OPG143): located in, ISS
- OPG078 (Protein OPG078): located in, ISS
- OPG076 (Entry-fusion complex protein OPG076): located in, ISS
- OPG099 (Entry-fusion complex protein OPG094): located in, ISS
- OPG139 (Virion membrane protein OPG139): located in, ISS
- OPG105 (DNA-directed RNA polymerase 147 kDa polypeptide): located in, ISS
- OPG107: located in, ISS
- OPG141 (Virion membrane protein OPG141): located in, ISS
- OPG072: located in, ISS
- OPG053 (EFC-associated protein OPG053): located in, ISS
- OPG153 (Envelop protein OPG153): located in, ISS
- OPG108 (Envelope protein OPG108): located in, ISS
- OPG059: located in, ISS
- OPG147 (Virion membrane protein OPG147): located in, ISS
- OPG081 (Protein OPG081): located in, ISS
- OPG056: located in, ISS
- OPG135: located in, ISS
- OPG140 (Virion membrane protein OPG140): located in, ISS
- OPG094 (Entry-fusion complex protein OPG094): located in, ISS
- OPG104 (Protein OPG104): located in, ISS
- OPG144 (Virion membrane protein OPG144 precursor): located in, ISS

3-beta-hydroxy-Delta5-steroid dehydrogenase (NAD+) activity (molecular function, GO:0003854)
- OPG174 (3 beta-hydroxysteroid dehydrogenase/Delta 5-->4-isomerase): enables, ISS

5'-3' RNA polymerase activity (molecular function, GO:0034062)
- OPG066: enables, ISS
- OPG131 (DNA-directed RNA polymerase 19 kDa subunit): enables, ISS
- OPG090 (DNA-directed RNA polymerase 7 kDa subunit): enables, ISS
- OPG151 (DNA-directed RNA polymerase): enables, ISS
- OPG119 (DNA-directed RNA polymerase 18 kDa subunit): enables, ISS
- OPG103 (DNA-directed RNA polymerase 22 kDa subunit): enables, ISS
- OPG105: enables, ISS
- OPG156 (DNA-directed RNA polymerase 35 kDa subunit): enables, ISS

ATP hydrolysis activity (molecular function, GO:0016887)
- OPG084 (RNA helicase NPH-II): enables, ISS

D-type glycerophospholipase activity (molecular function, GO:0004630)
- OPG057: enables, ISS

DNA polymerase activity (molecular function, GO:0034061)
- OPG071 (DNA polymerase): enables, ISS

dTMP kinase activity (molecular function, GO:0004798)
- OPG178 (Thymidylate kinase): enables, ISS

dUTP diphosphatase activity (molecular function, GO:0004170)
- OPG046 (Deoxyuridine 5'-triphosphate nucleotidohydrolase): enables, ISS

mRNA 5'-triphosphate monophosphatase activity (molecular function, GO:0140818)
- OPG113 (mRNA-capping enzyme catalytic subunit): enables, ISS

methyltransferase cap1 activity (molecular function, GO:0004483)
- OPG102 (Cap-specific mRNA (nucleoside-2'-O-)-methyltransferase): enables, ISS

poly(A) RNA polymerase activity (molecular function, GO:1990817)
- OPG063 (Poly(A) polymerase catalytic subunit): enables, ISS

protein serine kinase activity (molecular function, GO:0106310)
- OPG187: enables, ISS

protein serine/threonine phosphatase activity (molecular function, GO:0004722)
- OPG106: enables, ISS

protein tyrosine phosphatase activity (molecular function, GO:0004725)
- OPG106: enables, ISS

ribonucleoside triphosphate phosphatase activity (molecular function, GO:0017111)
- OPG123 (Nucleoside triphosphatase I): enables, ISS

ribonucleoside-diphosphate reductase activity, thioredoxin disulfide as acceptor (molecular function, GO:0004748)
- OPG080 (Ribonucleoside-diphosphate reductase large subunit): enables, ISS

steroid Delta-isomerase activity (molecular function, GO:0004769)
- OPG174: enables, ISS

thiol oxidase activity (molecular function, GO:0016972)
- OPG072: enables, ISS

thymidine kinase activity (molecular function, GO:0004797)
- OPG101 (Thymidine kinase): enables, ISS

ubiquitin protein ligase activity (molecular function, GO:0061630)
- OPG021: enables, ISS

uracil DNA N-glycosylase activity (molecular function, GO:0004844)
- OPG116 (Uracil-DNA glycosylase): enables, ISS
